microRNA set: AGGAGGA
Species: Mus musculus
Database: miEAA, miRBase Seed family mature

microRNAs (2):
mmu-miR-6916-5p, mmu-miR-6942-5p
